Organism: Mus musculus
Source: MSigDB 2026.2.Mm, Mammalian Phenotype Ontology

Members (41):
Erbb3, Brd2, 2210408I21Rik, B9d2, Bdnf, Phox2b, Ntf5, Bfsp1, Sox10, Sun1, Gfra1, Neurog1, Crkl, Egr2, Panx2, Rdh10, Tfap2a, Polb, Hoxa1, Aldh1a2, Phox2a, Casr, Nedd4, Clca1, Chrd,
Arhgap35, Dnm2, Ntrk3, Ptk7, Med1, Ntrk2, Cdk6, B2m, Lypd6, Cst3, Erbb2, Tbx1, Mecom, Nrg1, Ntf3, Chtop

Set: MP_ABNORMAL_VAGUS_GANGLION_MORPHOLOGY
any structural anomaly of the group of sensory neuron cell bodies associated with the vagus nerve
Exact source: MP:0001100
